# neurodevelopmental disorder with structural brain abnormalities and craniofacial abnormalities

Organism: Rattus norvegicus
Source: Alliance of Genome Resources disease annotations
Evidence codes: IEA electronic annotation

A congenital nervous system abnormality characterized by ventriculomegaly, cerebellar hypoplasia, corpus callosum agenesis, abnormal head size, and abnormal craniofacial and skeletal defects including bilateral clubfeet that has material basis in homozygous mutation in the SNAPIN gene on chromosome 1q21.

Associated genes (1):
- Snapin (SNAP-associated protein): implicated via orthology, IEA based on SNAPIN (Hsa)

Identifier: DOID:0070714
Synonyms: NEDBAC
Parent terms: is a autosomal recessive disease; is a congenital nervous system abnormality
